autosomal dominant hypocalcemia 2
Homo sapiens, Rat Genome Database disease ontology annotations

An autosomal dominant hypocalcemia that has material basis in heterozygous mutation in the G protein subunit alpha 11 gene (GNA11) on chromosome 19p13.

Identifier: DOID:0090108
Synonyms: HYPOC2
Parent terms: is a autosomal dominant hypocalcemia
Evidence codes: IAGP association of genotype and phenotype; ISS sequence or structural similarity

Genes annotated directly (1):
- GNA11 (G protein subunit alpha 11): IAGP from ClinVar; IAGP from OMIM; IAGP from ClinVar PMID:23802516; 4 more
